protein-containing complex disassembly
Homo sapiens, Gene Ontology annotations

The disaggregation of a protein-containing macromolecular complex into its constituent components.

Identifier: GO:0032984
Synonyms: protein complex disassembly
Parent terms: is a cellular component disassembly; is a protein-containing complex organization
Child terms with annotated genes: protein-DNA-RNA complex disassembly (1); translational termination (12); protein-DNA complex disassembly (17); protein-RNA complex disassembly (9); SNARE complex disassembly (4); protein import into peroxisome matrix, substrate release (5); protein depolymerization (30); vesicle uncoating (9); autophagosome maturation (52); exon-exon junction complex disassembly (1); chaperone-mediated autophagy translocation complex disassembly (1); beta-catenin destruction complex disassembly (1); ESCRT complex disassembly (10); TORC2 complex disassembly (1)
Aspect: biological process
Evidence codes: IDA direct assay; IEA electronic annotation

Genes annotated directly (4):
- NAPA (NSF attachment protein alpha): involved in, IEA
- VPS4B (vacuolar protein sorting 4 homolog B): involved in, IEA
- SMAD7 (SMAD family member 7): involved in, IDA PMID:18593713
- VPS4A (vacuolar protein sorting 4 homolog A): involved in, IEA

Further genes annotated to more specific terms (137):
GABARAPL2, MTRF1, TNP1, MAP1LC3B, TCIRG1, ATAD2, CHMP7, CLN3, MPO, NCKAP5L, PIK3R4, ATG14, CHMP3, PEX14, GRWD1, SSRP1, PIK3C3, TECPR1, ATG12, CKAP5, UVRAG, MYC, CHMP4C, CHMP2B, STMN3,
VMP1, TFIP11, SMARCE1, CHMP4B, CLTA, SUPT16H, GFM2, FIRRM, KLC1, LAMP2, RUBCNL, GSPT1, VCP, CFL1, KATNB1, STMN4, PIF1, MICAL1, NCKAP5, ATP2A2, KIF18B, ZFAND1, VPS16, WDR1, KIF24,
STMN1, H2AC25, PEX5, VIL1, STX1A, ATAD2B, HEMK1, SH3GL1, DNAJC6, GSPT2, MRPL58, AFG2B, UBQLN1, STMND1, CHMP6, STX17, KIF2A, CLTC, MICAL2, CHMP2A, KIF18A, PEX2, SET, HMGA1, TSG101,
MAP1LC3B2, RPL23, SYNJ1, CHMP4A, SNX14, FAF2, VTA1, ABCE1, ATP6V0A2, DNAJC17, MAP1LC3C, GABARAPL1, ETF1, HSPA8, CALM1, ATP6V0A1, KIF19, GSN, NFE2, CCSAP, PEX10, MICAL3, GAK, CLTB, GABARAP,
GABARAPL3, KIF2C, ATP6V0A4, MFSD8, MTRFR, SNAP29, KIF5B, IST1, VPS39, VAMP8, DSTN, PPP1R9B, CHMP5, TWF1, PEX12, TWF2, CFL2, PYM1, CHMP1A, CHMP1B, H2BC1, FIGNL1, MAP1LC3A, VPS33A, IRGM,
DYRK3, TRIM21, NAPB, MRRF, TRAF2, CHMP4BP1, MTRF1L, KIF2B, STMN2, NSF, BECN1, APEH
